Disease: Carney-Stratakis syndrome
Species: Rattus norvegicus
Database: Rat Genome Database disease ontology annotations
Description: A syndrome that is characterized by the presence of multicentric paragangliomas and multifocal gastrointestinal stromal sarcoma tumors.
Identifier: DOID:0080533
Synonyms: Carney dyad; gist-paraganglioma dyad; paraganglioma and gastric stromal sarcoma; paraganglioma and gastric stromal sarcoma syndrome; paraganglioma and gastrointestinal stromal tumor
Parent terms: is a autosomal dominant disease; is a paraganglioma; is a syndrome; is a gastrointestinal stromal tumor
Evidence codes: ISO sequence orthology

Genes annotated directly (6):
- Sdhc (succinate dehydrogenase complex subunit C): ISO from CTD; ISO from OMIM; ISO from ClinVar PMID:12658451; 1 more
- Mir34b (microRNA 34b): ISO from ClinVar PMID:15531530
- Mir34c (microRNA 34c): ISO from ClinVar PMID:15531530
- Sdhd (succinate dehydrogenase complex subunit D): ISO from CTD; ISO from OMIM; ISO from ClinVar PMID:10657297
- C8h11orf52 (similar to human chromosome 11 open reading frame 52): ISO from ClinVar PMID:15531530
- Sdhb (succinate dehydrogenase complex iron sulfur subunit B): ISO from CTD; ISO from OMIM; ISO from ClinVar PMID:12000816
